Organism: Homo sapiens
Source: Harmonizome dataset GeneRIF Biological Term Annotations
Set type: biological term
Association: gene-biological term associations from literature-supported statements describing functions of genes
Measurement: association by literature curation

Genes (1414):
NABP1, HSP90AA1, FADD, TSHR, MDM4, CCNB1, NFKB1, CDKN1A, TLR7, RPTOR, YBX3, LPAR1, AFG3L2, RHOBTB2, RNF2, KMT2A, NABP2, KDR, C4B, LPA, DCLRE1A, HRG, ETFA, HERPUD1, MTF1,
NUAK1, FCN1, CNOT1, CSF2, TFR2, STK3, SMC5, CDK5, MBD2, APBA3, MAP3K7, ERF, SRSF1, TAF5L, MYOF, RAG2, GAB1, TGFB3, EXOSC5, SELPLG, STX3, NCOR1, IL1B, PPFIBP1, CNTFR,
TNFSF10, MPO, CRKL, SKP2, PRP4K, ABCE1, PKM, APLP1, CRP, CERT1, INTS13, WRN, IRS1, SERPINE1, ADORA2A, PVR, RUVBL2, SRSF2, ERRFI1, PBX2, TACC3, SUZ12, ERCC6, HPSE, ESYT2,
CTNNB1, GNAI1, CRYAB, HCN3, RAD50, STAT3, APOB, NFKBIA, NUFIP2, PRDX5, CASP10, RBX1, EIF2B1, HCN4, NUP155, ELANE, WWC1, TIMM23, PDE4D, PMS2, A2M, MSL1, PPARA, PDE4A, DNAJC19,
TADA3, SDC1, CYP2D6, PPFIA2, LGALS3, SERPINB1, H2BC21, TDP2, DPP6, RINT1, PRNP, PRKCD, FHIT, ACBD3, HINT1, BTG2, MAX, TXN2, EIF4G1, GRK6, AURKB, ANAPC15, SHARPIN, CDKN2A, TP73,
ACTL6A, LMNA, DGCR8, APAF1, ARF1, DNMT1, SCN5A, CBL, HEXIM1, PKHD1, EGFR, MYH9, SQSTM1, PTCD3, ERC1, TAPBP, NRSN1, SIN3B, BSG, APOBEC3C, DDB2, ARRB2, AKR1D1, FCER2, SLC6A6,
SPDYC, WDR20, PPP4C, TRIP11, ITGA6, WASF3, SEPTIN7, RAD52, GP6, RASA1, BCL2L11, TIMP2, KDM6A, FOSL1, VTN, ANXA1, CTSD, HSPA8, PLAT, RAP1A, MRE11, CEP68, VHL, STOML2, RFC1,
BABAM2, PECAM1, FBLN5, MTOR, GRIN1, ISG15, AP2A1, CCND1, GTF2I, TTK, KLF1, RBM14, CEBPB, AKAP6, CDCA5, FCAR, CD28, VAMP7, ARG1, CAPN2, SBDS, PCBP1, PTCRA, PPP3CA, CCNA2,
APH1B, COPS8, NHERF4, ITIH2, APCS, SUPT3H, MT-CYB, XRCC4, ITPKA, UCHL5, MAP1B, TCAP, GMNN, CD300LD, HFE, ACP1, GTF3C3, TRPC6, HMGCS2, MEN1, OPRD1, PARG, IL9R, UPF3B, TLK1,
KPNA2, ACTG1, TYMS, JAM3, PDIA3, XRCC1, APOBEC3G, SYK, NAA11, ESRRA, IRF9, ATM, SERPING1, XRCC5, SOD1, NUP107, WDR77, PDCD10, AAAS, HLTF, SSBP3, CSNK1D, ID1, NLRP3, OXTR,
BRSK2, PARVA, ZMIZ2, TGFBR2, CUL3, VRK1, ADD1, UBAP2L, PPP1R1B, PYCARD, IL5, CCNC, ESRRG, IL2RB, TLR1, BCL11A, LALBA, ITSN1, IL6ST, PI4KB, CSNK2A1, HSF2, MUC1, PGR, SYVN1,
PRPF19, SEPTIN2, PLG, MAML1, MAP1A, HSPA9, NHERF1, CYFIP1, FCGR2A, GSR, IFNL1, SUMO1, BECN1, NF1, IQGAP1, RASSF1, INS, ITGA2B, SMAD4, CYBB, ID2, CASP1, PRAME, VPS53, KSR1,
MALT1, DSG1, TLR3, BRSK1, MMP7, CTSS, TNFRSF17, HGF, PRMT1, SLC46A1, SLC6A2, KNL1, EXOC7, HOTAIR, MKNK1, ACTL6B, GOLGA4, CTNND2, LY96, CDH3, MED14, IKBKG, CEP192, CTNND1, NR1H2,
MED1, SNX27, ADRA2C, DLG1, GTF2A1, DDA1, GSKIP, IGFBP5, P2RY2, SEM1, LAMTOR5, GRM1, TACR1, SND1, FOS, YBX1, GAL, TOP2A, WDR5, EPHA2, H2AC20, NBN, TNS3, BAD, ITGAV,
PROC, VCP, MUS81, SORL1, E2F1, KLK13, SIRT1, CNKSR1, FN1, KTN1, PTPN1, CFTR, LONP1, STAU1, ELAVL1, ELAVL4, RUNX1T1, LGALS1, MAVS, PLK3, SP1, TXNIP, APOA1, ATF6, MED26,
PTPN6, CDK2, DNMT3A, E2F4, PIH1D1, MAPK3, CSF2RB, DAPK1, WWTR1, TFDP1, SNAI1, TGFBR1, STRADA, UVRAG, RACK1, GRB7, ABCA1, CAV2, MASP2, PRKAA1, RIGI, TBK1, CAPRIN1, USP46, IL24,
NFKB2, CNR1, CTAG1B, PAFAH1B1, TNF, UGT1A1, TCERG1, KAT6A, MLLT1, CDK9, JAKMIP1, PSPH, TJP1, IFNG, TAL1, BLM, MAPK14, ABL1, RUBCN, NUFIP1, NDC1, GIT1, TCEA2, CHCHD3, PSENEN,
ST6GALNAC1, DNAJC7, FCN3, NUP214, EXO1, MYO6, IL2RG, RN7SK, RGS10, CXCL8, INO80, IL4, ATXN3, IL20RB, CRTC2, DAZAP1, FLT4, MYOG, FANCM, HAPLN1, ERCC8, CD74, MX2, NOLC1, ACD,
GON4L, GRB2, GHR, HOXC13, MIR142, KLRK1, RRP1B, PPP2R5C, KAT7, GPSM3, GTF2H4, IGHA1, ST14, MYO1C, XIAP, U2AF1, TRPV1, GZMH, MS4A1, MLX, NFYA, PPP1R1A, PRSS3, CPAP, CAMK2G,
CBFA2T3, IFNGR1, CD81, YWHAZ, KEL, DOCK1, KAT5, JAML, IGF2R, PEX6, SKI, CD40LG, BCL2, STAT6, SF1, CAB39, HHEX, SRRM1, DEDD, GLMN, CHM, MAPK8IP1, GAD2, DR1, ARID1B,
TNFRSF10B, SLK, ADAR, EXOC1, USP12, CDC42, SENP2, TP63, AGER, KLK5, SLC4A1, EP300, MPL, IFN1@, LTBP2, EIF3C, BICD2, PRTN3, NPM1, PDCD1, EIF4E, RICTOR, DKC1, ARIH1, TNFRSF10A,
SMAD2, KRAS, DAB2, TACC1, NHP2, RNF41, NUP98, FAS, TRAK1, PHF19, MBL2, STIP1, ITGB3, SRC, CDH1, TNFAIP6, PIK3C3, SUDS3, IGFBP3, IGSF8, CYP27B1, JDP2, IGF1, CNTLN, CYP2C9,
PARD6A, ALOX5, FGFR2, PIP5K1C, HNF4A, CDK4, H2AX, RASSF5, PPP2CA, POM121, PDCD6IP, NUCB2, PLCB3, CMIP, DDX6, ERAP1, POLL, MCOLN2, MIR145, CSN2, BRD4, ITGA3, RYR2, TLR6, RPE,
ETS1, PKD2, RGS18, HBS1L, PLAU, PPARG, DISC1, SIN3A, BDNF, GRIA2, CD9, TERT, OCLN, SMAD3, CTBP1, RAD23B, KAT2B, GTF2B, PA2G4, RAE1, NCSTN, F10, ZFP36, CASP9, HMGCL,
HBB, CHRM1, BCR, E2F5, CD151, VAMP2, PARP1, GAA, CD4, TGFB1I1, BCL10, RPA4, DNMT3B, KRT18, NRGN, DROSHA, PAK1, NPR3, ALB, TDP1, GRIA3, RET, PLAUR, LACRT, BRCA1,
DDX39B, SUV39H1, THRAP3, PRMT5, LHCGR, CEP250, MAPK12, FKBP1A, ZIC2, UCHL1, WDR82, NAA15, SCML2, HSPA6, BRIP1, STAT2, FOXO3, TNKS, FMR1, TAP2, TP53BP1, CD163, TLR4, PARD3, AKAP5,
PLTP, ARNT, CAV3, USF1, JAK2, POLR2G, BRAF, PPP1R10, POT1, REV1, CDC20, CINP, PSEN2, MCOLN1, NUPR1, ADRM1, TRIM5, MLH1, EMD, CRYGB, CXCR2, C1QA, FCGR1A, RELA, MICOS10,
HSD17B1, MAPK9, ESYT3, NOS3, NUP160, ULK1, C3, PPIA, NCOA2, IKBKE, AHSG, POLK, AP1M2, XPO6, SERPINA1, CDH2, COL2A1, NUP210, PLCB1, BUB1, FUS, CXCL9, SFPQ, CLU, TMED10,
NOTCH1, PLK1, TRRAP, MMRN1, PELP1, CENPF, STIM1, NPC1, PBRM1, DRD2, ARIH2, AURKC, VCL, CXCL10, CD1D, MCL1, DEDD2, EIF3K, GCNT3, THPO, ASGR1, APOC1, PEX1, FRS2, PAX5,
ITGB2, EZR, ATXN7, CXXC1, RAP2A, ADRA2A, TRPC4, NCOA3, ADH5, NTRK2, UTRN, TPI1, PTH1R, APOE, CDC45, WDR48, CEP55, TEK, LCP2, BAG6, CA2, MIR221, PTK6, ACSM2A, CRYAA,
EZH2, HCRTR1, DDR2, CD1B, MKLN1, PPP2R2C, CDK5R2, SCGB1A1, MLXIP, PIN1, IL2RA, PTPN2, BAG3, GEMIN7, SEPTIN6, EIF2AK2, FCGR2B, POLR2A, HSP90B1, CXCL12, MUC16, VEGFA, DEFB4A, LMO2, ATF1,
VPS54, DNAAF2, TP53, CDYL, DDB1, UNG, PTGS2, TK1, NDEL1, DNMT3L, LIG4, CISD1, SMC6, TRA, NDN, HPR, MGAT2, ASGR2, CAV1, ANGPT2, AGO2, TMPO, TBCE, COIL, HLA-B,
CD46, MCOLN3, NDE1, CP, CD1C, PNP, RNASEL, SEMA4D, KCNE2, MMP2, CNTRL, SERPINC1, KAT6B, DNM2, IFNW1, SMARCA2, MDM2, TTR, TNFRSF6B, RPA1, UBXN1, KCNQ1, FERMT1, CDK1, FOXM1,
SKP1, DYNC1H1, CTCF, C4A, SIRT7, PRPF6, PREX1, RB1, PDE3B, HSF1, NAP1L4, CD2AP, IFT54, FTMT, SNAP25, CUL4A, YY1, PIGR, TELO2, SEH1L, SAG, HIPK2, MIR222, CLDN2, RGS14,
CD209, HPS1, IGF2, CAMK1, STK11, DNM1, DAG1, ASH2L, PPP1R9B, RHOA, F2, APLF, TRPM7, KIF3A, DHFR, TMEM70, RUVBL1, ATP1B2, MYC, FCGR3A, IL15RA, ERAP2, KCTD3, RBM28, BMPR2,
FLOT1, VAPB, CDK6, HOXB7, NKX2-1, GRIA1, HRAS, CXCR4, CDKN1B, PKD1, AFAP1L1, ULK2, SNAI2, SOX2, SSBP1, SMC3, POU1F1, GABBR1, PTPRF, TRAF1, STAT1, FKBP6, RHOT1, IL5RA, TGFB1,
DYNLL1, TLR9, CACNA1B, PAH, BRCA2, HLA-G, TADA2A, CCR5, EIF3E, FZR1, NUP153, F8, HBG1, YAP1, HNRNPD, TYK2, CBX8, IFNA1, NCKAP1L, CD207, TNRC6A, CCNT1, HOXA9, GRIN2B, MYCN,
NCR3LG1, NT5C2, CHEK1, IFNLR1, WEE1, POLH, HDGFL2, CXCR3, NCR3, SGTA, VCAN, DDX5, CCL11, TXN, STK4, MAD1L1, APP, CCNA1, TOP2B, F3, HP, APH1A, ACE, SOS1, NASP,
HPS4, PHF10, COMP, IL17A, COA7, TCF7L2, SLC22A1, NR3C1, PSEN1, RNPS1, DOCK9, FGF7, HIC1, RXRA, B4GALT1, TTF2, SMAD1, NODAL, SAE1, ADRB2, CXCL1, AIRE, RARA, TRPM6, ERN1,
CKAP5, AFF1, RHEB, ROCK1, KCNE1, RBPJ, IL1A, MIR143, RB1CC1, NETO1, TIAM1, LDLR, ATRIP, GATA1, LMBRD1, IGFBP2, RANBP2, SRP19, PCNA, CSPG4, CLIP1, HDAC2, BCL2L1, CTTN, IFNB1,
CALCOCO2, CSF1R, MT-TL1, PCSK9, TJP2, LCK, POLB, CFI, MCM9, CNOT9, ADRA1B, HDAC1, SNX1, PCBP2, ATXN1, IL10, RNF111, RAD51, LSM11, CDON, PRKN, IGF1R, MMP14, PLCG1, BRCC3,
CCDC40, RMND5A, PTPRJ, CDC6, EIF2S1, U2AF2, ARHGEF7, ADAMTS13, HMGA1, VDR, TAF15, EPB41, GP1BB, PABPC1, MTG2, UIMC1, ARMC8, BCAR1, ENDOG, SMYD2, LAT, F11, MAP1LC3A, FDFT1, KDM1A,
CDC37, UPF3A, SENP8, LIG3, ATR, EEF1A1, KIF1B, CUL4B, BAG1, GPSM1, APOH, TOP1, LSM10, KDM2B, ESR1, BIRC3, CTSK, CASP3, NCOR2, MGMT, NAA10, EIF2AK3, ARFGEF1, GRIA4, MAPK8,
ECT2, FLII, CCND3, AJUBA, FOLH1B, TUBG1, INHBA, ADM2, ITGAM, MITF, LILRB1, SMAD7, CHD3, GCG, ATG14, IL2, LRRC7, MICAL3, TNFAIP3, MIB1, BMI1, HIC2, PACSIN2, TNNC1, SMARCA4,
IFNA2, ANKRD27, SMARCB1, RD3, CHAT, RING1, GNAQ, CORO1C, PRPF31, DMD, CHTF18, FLOT2, ENG, MRTFA, IKBKB, SLC1A2, CD40, CDC7, TGM3, RAG1, F2R, DNAAF1, CDK5R1, KHSRP, CAD,
APOA5, RAD18, IRF1, GFI1B, CCT5, HCFC1, FGF2, DPY30, MAD2L1, RBM5, DICER1, HSPA5, AKAP12, MECOM, VWF, RABAC1, PIK3CG, RAPGEF3, ERBB2, DCC, AP2M1, SETD1A, S100A12, TAF9, FGFR3,
HMGB1, GMCL1, CDT1, OGT, SRCAP, CHD4, KLRC1, PTGIR, ESYT1, ATG13, NEWENTRY, ASB2, FGA, INIP, EIF2B2, PRUNE1, LETM1, FEN1, SERPINE2, NIP7, BANF1, PF4, HCCS, HNRNPM, MAEA,
BIRC5, FANCA, WT1, FANCG, ADIPOQ, UFD1, AGT, MAPK1, EIF2B5, LAMC2, UBE2I, SLC39A1, ARHGEF2, HMGCS1, HAMP, NDC80, FKBPL, GP9, APOL1, CXCL11, NPLOC4, XRCC6, CTSA, NHEJ1, PPP4R4,
NUP88, MTG1, TAB2, ITGA4, LEF1, CCN2, CRIPTO, MEFV, IL6, DDX21, RAF1, TANK, UBB, HIF1A, INSR, MASP1, FGFR1, HBA1, BUB1B, RACGAP1, RAC2, RAB6A, CYP17A1, C1GALT1, EIF2A,
DLST, C4BPA, HSPA1B, NUP62, STAB2, TRIM33, MXI1, MSH3, SSX1, CLDN1, TRPC1, SDCBP, IL15, CR1, PITX2, CCNG2, KCNMA1, CHUK, BAZ1B, TIMP1, ERBB3, MYD88, BABAM1, CHRM2, HSPB8,
CFL1, POMZP3, NOS1, NEDD8, SEPTIN12, HLA-A, PTBP1, SERPINF2, SHC1, GEMIN5, LRP1, CRTAP, UNC119, CDC73, MORF4L1, PEX19, STXBP2, NOD2, TAC1, CREB1, CASP8, VIM, CCNE1, CD47, ICAM1,
KLK3, STUB1, YARS2, SOX21, CD244, HTR1A, NIFK, MOAP1, PEX26, BTRC, CYCS, CD82, CYTIP, PML, HCRTR2, KRT8, ABI1, RANBP9, F7, PELO, NDFIP1, TBP, SENP3, RAC1, TNFRSF1A,
TRAFD1, PLXNB1, TFRC, HSPA1A, TINF2, EIF4EBP1, FBL, GRIN2A, SH3KBP1, TRB, GFER, MAPT, XPC, ILK, CHRM3, SERPINA10, BST1, TRAF3, ARAF, IL27RA, HSPBP1, CASR, TSN, MAP2K1, BTAF1,
KIR2DL1, ARID1A, PTK2, GNE, ATP2B4, NUCLEOLIN, AKT1, KMT2E, MIF, SP3, UBA2, ALPL, HSPA4, LRP6, CYFIP2, JUND, RO60, PSIP1, HOXA6, YEATS4, AR, SUN1, SS18, CDSN, PTN,
STAR, KIAA1328, FCGR3B, ZW10, DNAJB1, PFN1, DTD1, SNCA, EIF3A, FAF1, HNRNPA2B1, CLNS1A, KAT2A, SERPINA3, F5, RIPK2, BARD1, HCN2, GPI, DTL, ELN, RIC8A, SRGAP3, OPRL1, H3-3A,
PTPN11, CD24, RBL2, CRYGD, CACNG2, VPS52, CCT4, VRK2, ELOC, PRKDC, ZFPM1, IL6R, HDAC3, IL13, LBP, TTN, GET3, AGO1, APTX, TRAF2, XPO1, TLR2, APOBEC3F, FASLG, SURF1,
MET, PXN, CTSC, FSHR, BAZ1A, TLN2, VASP, ITGB1, ARFGEF2, MAPK11, CRK, BCL3, SORBS2, AICDA

Set: complexes
